ZNF451 (zinc finger protein 451)
Homo sapiens, ChEA3 tissue library, adipose

Content: genes co-expressed with the factor in samples of this tissue

Co-expressed genes (300):
BRWD1, RIF1, ZNF292, SETX, TOGARAM1, VPS13C, CLASP2, ATG2B, UBR5, XRN1, NPAT, TRPM7, CEP350, USP45, ARHGAP5, ZNF644, MKLN1, DMXL1, SPG11, RAB3GAP2, ATAD2B, FNIP1, ZNF800, MED13, VPS13A,
CHD9, KDM5A, ZDBF2, RANBP2, ERCC6L2, BLTP1, BDP1, DDHD1, AVL9, BRAF, ATM, PRDM5, TBL1XR1, CLOCK, BIRC6, RALGAPA1, NF1, CPLANE1, PIKFYVE, VCPIP1, PLEKHA5, SCAF11, PUS7L, ZNF780B, KANSL1L,
TRIP12, HIPK3, MON2, PTAR1, APLF, DIS3, TTC21B, RB1CC1, ZNF708, ZNF841, SPICE1, MAP3K2, RBMS3, KIAA0825, MCM9, MDN1, LYST, DDX6, ZNF484, POC1B, ZNF780A, ZNF236, JMJD1C, KDM4C, ZNF264,
FRYL, ZNF776, SBNO1, CFAP69, ATL3, ICE1, N4BP2, PHF3, PHF20L1, ELK4, FRS2, BRWD3, AKAP9, RLIM, UBR1, PPIP5K2, ZNF587B, PPP6R3, ZBTB10, RELCH, DST, TASOR, ZNF141, USP34, USP9X,
UBR3, PIK3C2A, MLH3, TOR1AIP2, RAPGEF6, CSPP1, KIAA0586, LTN1, RO60, ZBED6, XPO4, ALMS1, PHC3, RELL1, FANCM, YAF2, PDS5A, INO80D, DYNC2H1, ZC3H12C, KLHL24, DENND4C, PCNX1, SHPRH, ZBTB11,
HECTD1, SMAD2, SCLT1, DCP2, CRYBG3, TMEM106B, WASHC4, PCM1, AGO3, ZBTB37, ZNF148, AKAP11, HELZ, TIGD1, ASH1L, TNKS, LIN54, ELF2, KIDINS220, CDK13, GPATCH2L, DGKH, ARFGEF1, FBXL4, DZIP3,
EXOC8, ZBTB44, ZZZ3, SRFBP1, SMG1, ZNF81, TRAF6, FGD4, ANGEL2, SLK, SLC30A4, AHCTF1, CCNT1, SDCCAG8, ATF7IP, MDM4, PHACTR2, FCRL5, STAG1, ZNF621, ZNF626, HOOK3, MIB1, JMY, LPP,
BLTP3B, SCAI, VPS13D, TUT4, HERC1, ZBTB24, ZNF207, ALPK1, OTULIN, TRDMT1, ZFYVE16, ZBTB41, ZNF808, B4GALNT2, NRDE2, ANKRD26, DICER1, SOCS4, DIP2B, EFCAB13, CCDC7, MTR, CCDC169, ARHGAP12, USF3,
SNTB2, GCSAML, RBM15, USP25, MED13L, ZNF121, CEP295, RABGAP1L, TMED8, TMEM33, CAPS2, AFF4, PSMD10P1, POLK, CAMSAP2, FNDC3B, GGNBP1, SENP6, ACAP2, CEP162, ATRX, SCAF8, ZNF407, TAS2R30, CHD6,
UBR2, RP11-749H20.3, SMAD4, ZNF429, PGBD2, CC2D2A, THAP6, QSER1, ADAM32, WDFY3, N4BP2L2, ZNF250, ZNF136, RLF, TAS2R64P, FNDC3A, ABCA6, NCOA2, DENND1B, ZNF782, UBE3A, TPP2, EEA1, ATXN1, INTS2,
REV3L, CFL1P1, LHFPL5, TRIP11, RP11-453N18.1, REST, MCPH1, TEX35, MTPAP, ZNF347, CHP2, PALS2, TRAPPC3L, SMG1P3, APPL1, CHD1, APPBP2, RP11-484L7.2, SAMD8, AQR, OSBPL8, TEX10, ZNF714, ZNF655, TMEM161B,
TYW5, ZNF280D, FMO5, EFHC1, DYRK1A, RP11-646I6.3, TMEM67, ZNF431, RICTOR, GIGYF2, MPHOSPH9, ITCH, KLHL28, UBE4A, UTRN, NAA25, PCF11, LATS1, SPAG9, APC, TAF2, KIF1B, INVS, KMT2C, BTBD8
